# negative regulation of protein phosphorylation (GO:0001933)

Organism: Danio rerio
Source: FishEnrichr library GO Biological Process GeneRIF
Set type: genes linked to the term through PubMed papers that mention both

Genes (13):
apc bmp2b dkk3a hipk2 igf1 mapk14a mtor ptena ptpn9a smad4a stat3 stat6 tbk1
